Organism: Homo sapiens
Source: Enrichr library Reactome 2022
Set type: genes taking part in a curated pathway
Resource: https://reactome.org/download-data

Genes (24):
- NRAS (NRAS proto-oncogene, GTPase)
- FRS2 (fibroblast growth factor receptor substrate 2)
- PLCG1 (phospholipase C gamma 1)
- FGFR3 (fibroblast growth factor receptor 3)
- FGF5 (fibroblast growth factor 5)
- FGF9 (fibroblast growth factor 9)
- PIK3R1 (phosphoinositide-3-kinase regulatory subunit 1)
- HRAS (HRas proto-oncogene, GTPase)
- FGF17 (fibroblast growth factor 17)
- FRS3 (fibroblast growth factor receptor substrate 3)
- FGF1 (fibroblast growth factor 1)
- FGF20 (fibroblast growth factor 20)
- PIGU (phosphatidylinositol glycan anchor biosynthesis class U)
- FGF18 (fibroblast growth factor 18)
- PIK3CA (phosphatidylinositol-4,5-bisphosphate 3-kinase catalytic subunit alpha)
- FGF4 (fibroblast growth factor 4)
- FGF13 (fibroblast growth factor 13)
- FGF23 (fibroblast growth factor 23)
- PTPN11 (protein tyrosine phosphatase non-receptor type 11)
- FGF16 (fibroblast growth factor 16)
- SHC1 (SHC adaptor protein 1)
- SOS1 (SOS Ras/Rac guanine nucleotide exchange factor 1)
- FGF8 (fibroblast growth factor 8)
- GRB2 (growth factor receptor bound protein 2)

Set: Downstream Signaling Of Activated FGFR3 R-HSA-5654708
